Organism: Mus musculus
Source: MSigDB 2026.2.Mm, Mammalian Phenotype Ontology

Members (31):
Aspa, Atp8a2, Atrn, Clcc1, Clcn2, Coq9, Dnajc11, Eif2b5, Fuca1, Hepacam, Hgsnat, Hltf, Ids, Lynx1, Man2c1, Mgrn1, Mlc1, Mrpl3, Ndufs4, Pde4b, Pde6a, Pepd, Pikfyve, Prkab1, Prkn,
Prnp, Slc17a5, Sod2, Sox10, Sptssb, Zfp597

Set: MP_BRAIN_VACUOLES
abnormal presence of fluid-filled vesicles in the soma of brain cells, often indicative of spongiosis or other pathological states
Exact source: MP:0008025
